Organism: Homo sapiens
Source: Harmonizome
Gene-disease associations sourced from curated repositories, GWAS catalogues, animal models and the scientific literature

## N-Acetylneuraminic Acid Storage Disease
Genes: OGA

## Isolated Cystinuria
Genes: AGXT, SLC3A1, SLC7A13

## Verruca Plana
Genes: FLG, IVL, TP53, TP63

## Nutritional Hypophosphatemic Rickets
Genes: FGF23

## Congenital Hypoplasia Of Pulmonary Artery
Genes: FHL1, GHR, MGP, VEGFA

## Acquired Cystic Kidney Disease
Genes: EPO, PCNA

## Renal Hepatic Pancreatic Dysplasia Dandy Walker Cyst
Genes: CEP55, NPHP3, TMEM67

## Supernumerary Metacarpal Bone
Genes: GLI3, LMBR1

## Recurrent Malignant Peripheral Nerve Sheath Tumor
Genes: MMP13, TP53

## Philadelphia Positive Acute Lymphocytic Leukaemia
Genes: ASPNAT

## Foot Drop
Genes: MYH7, NEB, TYMS

## Incarcerated Hernia
Genes: ARSA

## Enterovirus D68 Infection
Genes: IL17A

## Fibrosclerosis Of Breast
Genes: TGFB1

## Pleomorphic Rhabdomyosarcoma
Genes: CD274, MYOD1, MYOG

## Retinal Microaneurysm
Genes: PLXNA2

## Abnormal Mitral Valve Morphology
any structural anomaly of the valve between the left atrium and the left ventricle of the heart, and contains two cusps, the anterior cusp and the posterior cusp, attached to the outer fibrous ring (annulus) (Mammalian Phenotype Ontology, MP_0000286)
Genes: BRAF, CCDC22, RIT1, RPS6KA3, WASHC5

## Groin Nodes
Genes: DNMT3B

## Craniofacial Ulnar Renal Syndrome
Genes: COLEC10, COLEC11, MASP1

## Ventricular Outflow Obstruction
Genes: INS

## Childhood Acute Leukemia In Remission
Genes: SCT

## Oi-Eds Combined Syndrome
Genes: COL1A1

## Colonic Diseases, Functional
Genes: CRHR1, CRHR2

## Peripheral Retinal Degeneration
Genes: PRPH, PRPH2, RPGR, TST

## Infantile Cerebellar-Retinal Degeneration
A neurodegenerative disease that is characterized by onset between ages 2 and 6 months of truncal hypotonia, athetosis, seizures, and ophthalmologic abnormalities, particularly optic atrophy and retinal degeneration. (Human Disease Ontology, DOID_0050883)
Genes: ACO2, POLR3H

## Pleomorphic Variant Mantle Cell Lymphoma
Genes: CCND1, IGH, MYC

## Rp23 Gene
Genes: OFD1, RS1

## Cerebrocostomandibular-Like Syndrome
Genes: COG1, SNRPB

## Bifid Femur
A bifid or bifurcated appearance of the femur as seen on x-rays, possible appearing as a more or less severe bowing of the upper leg. Might be associated with hip dysplasia on the affected side. (Human Phenotype Ontology, HP_0010443)
Genes: BHLHA9, CHD7, SEMA3E

## Spindle Cell Melanoma
Genes: BRAF, KIT, SOX10, XPA


Collection: DisGeNET Gene-Disease Associations
